Organism: Mus musculus
Source: MSigDB 2026.2.Mm, Mammalian Phenotype Ontology

Members (18):
Abhd6, Adcy3, Ccdc92, Clstn3, Cmklr2, Cnot3, Cnot6l, Crhr2, Eepd1, Foxa3, Lncenc1, Mir485, Ncoa3, Pck1, Pparg, Sertad2, Snrk, Sra1

Set: MP_ABNORMAL_BROWN_FAT_CELL_SIZE
anomaly in the size of fat cells from the thermogenic form of adipose tissue
Exact source: MP:0009135
